Gene list: PMC10290283-biol-2022-0622-sm3.pdf-389-ZNF114 ZNF114
Species: Homo sapiens
Database: Enrichr library Rummagene transcription factors
Study: PMC10290283
Set type: gene sets mined from supplementary tables of open-access papers
Resource: https://rummagene.com/

Genes (33):
- AXDND1 (axonemal dynein light chain domain containing 1)
- BATF2 (basic leucine zipper ATF-like transcription factor 2)
- CCM2L (CCM2 like scaffold protein)
- CD79A (CD79a molecule)
- CHAT (choline O-acetyltransferase)
- CHMP6 (charged multivesicular body protein 6)
- DUOXA2 (dual oxidase maturation factor 2)
- FCMR (Fc mu receptor)
- GPAA1 (glycosylphosphatidylinositol anchor attachment 1)
- ILDR1 (immunoglobulin like domain containing receptor 1)
- ITLN1 (intelectin 1)
- ITLN2 (intelectin 2)
- LPAR6 (lysophosphatidic acid receptor 6)
- LRRC71 (leucine rich repeat containing 71)
- MAGEH1 (MAGE family member H1)
- MC2R (melanocortin 2 receptor)
- MYBL2 (MYB proto-oncogene like 2)
- NUP42 (nucleoporin 42)
- OR52A5 (olfactory receptor family 52 subfamily A member 5)
- OSR1 (odd-skipped related transcription factor 1)
- OTULINL (OTU deubiquitinase with linear linkage specificity like)
- PBX3 (PBX homeobox 3)
- PRPF38B (pre-mRNA processing factor 38B)
- RAB3IP (RAB3A interacting protein)
- RFLNB (refilin B)
- SH3BGRL2 (SH3 domain binding glutamate rich protein like 2)
- SLC10A3 (solute carrier family 10 member 3)
- STIMATE (STIM activating enhancer)
- TMEM222 (transmembrane protein 222)
- YJEFN3 (YjeF N-terminal domain containing 3)
- ZBTB40 (zinc finger and BTB domain containing 40)
- ZC3H11A (zinc finger CCCH-type containing 11A)
- ZC3H11B (zinc finger CCCH-type containing 11B)
